Relations of Homo sapiens ARID3B in curated interaction databases, through Pathway Commons

ARID3B interacts with ACTC1 (BioGRID) [PMID 30890647]; APEX1 (BioGRID) [PMID 24981860]; APP (BioGRID) [PMID 21832049]; AR (IntAct/BioGRID) [PMID 28611094, 33640491]; ARHGEF19 (IntAct/BioGRID) [PMID 32203420]; ARID3A (IntAct/BioGRID) [PMID 24981860, 28514442, 33961781]; ARID3C (BioGRID) [PMID 33961781]; ARL1 (BioGRID) [PMID 35844135]; BCAT1 (BioGRID) [PMID 26186194, 33961781]; BCOR (BioGRID) [PMID 33722704]; BRD4 (BioGRID) [PMID 31239290]; C9orf78 (BioGRID) [PMID 35241646]; CBX3 (BioGRID) [PMID 34079125]; CBX8 (IntAct) [PMID 27505670]; CCT8L2 (BioGRID) [PMID 33961781]; CDK5RAP1 (BioGRID) [PMID 33961781]; CDK9 (BioGRID) [PMID 17643375]; CELA2A (BioGRID) [PMID 33961781]; CENPA (BioGRID) [PMID 34079125]; COIL (BioGRID) [PMID 34079125]; DDA1 (BioGRID) [PMID 37689310]; EN1 (IntAct/BioGRID) [PMID 35140242]; EZH2 (BioGRID) [PMID 27634302]; FHIP1B (IntAct) [PMID 34882091]; FHL2 (BioGRID) [PMID 33961781].
ARID3B interacts with FOS (IntAct/BioGRID) [PMID 35140242]; FOXB1 (IntAct/BioGRID) [PMID 25609649]; FOXE1 (IntAct/BioGRID) [PMID 25609649]; FOXH1 (IntAct/BioGRID) [PMID 25609649]; FOXL1 (IntAct/BioGRID) [PMID 25609649, 35140242]; GATA2 (IntAct/BioGRID) [PMID 35140242]; GATA3 (IntAct/BioGRID) [PMID 35140242]; GATA4 (BioGRID) [PMID 35182466]; GOLGA2 (IntAct/BioGRID) [PMID 29568061]; GRHL1 (IntAct) [PMID 35013237]; H3-3A (BioGRID) [PMID 36089195]; H3-3B (BioGRID) [PMID 36089195]; H3-4 (IntAct/BioGRID) [PMID 30021884]; H3C1 (BioGRID) [PMID 36089195]; H3C10 (BioGRID) [PMID 36089195]; H3C11 (BioGRID) [PMID 36089195]; H3C12 (BioGRID) [PMID 36089195]; H3C2 (BioGRID) [PMID 36089195]; H3C3 (BioGRID) [PMID 36089195]; H3C4 (BioGRID) [PMID 36089195]; H3C6 (BioGRID) [PMID 36089195]; H3C7 (BioGRID) [PMID 36089195]; H3C8 (BioGRID) [PMID 36089195]; HECTD1 (BioGRID) [PMID 29511261]; HELZ (IntAct/BioGRID) [PMID 27173435].
ARID3B interacts with HNF1B (IntAct/BioGRID) [PMID 35140242]; HNF4A (IntAct/BioGRID) [PMID 35140242]; HOXB2 (IntAct) [PMID 35016035]; HSPE1 (BioGRID) [PMID 24981860]; IRF9 (IntAct/BioGRID) [PMID 20211142]; JUN (IntAct/BioGRID) [PMID 25609649]; KLF12 (IntAct/BioGRID) [PMID 35140242]; KLF3 (IntAct/BioGRID) [PMID 35140242]; KLF5 (IntAct/BioGRID) [PMID 35140242]; LHX2 (IntAct/BioGRID) [PMID 35140242]; LHX6 (IntAct/BioGRID) [PMID 26186194, 28514442, 33961781]; LMNA (IntAct/BioGRID) [PMID 29568061]; LRATD2 (BioGRID) [PMID 33961781]; MARF1 (IntAct/BioGRID) [PMID 27173435]; MEPCE (BioGRID) [PMID 17643375]; MKI67 (IntAct/BioGRID) [PMID 26949251]; MTAP (BioGRID) [PMID 24981860]; MYB (IntAct/BioGRID) [PMID 35140242]; MYC (BioGRID) [PMID 30415952]; MYOD1 (IntAct/BioGRID) [PMID 35140242]; NANOG (BioGRID) [PMID 26687479]; NEUROG3 (IntAct/BioGRID) [PMID 28514442, 33961781]; NFIA (IntAct/BioGRID) [PMID 35140242]; NFIB (IntAct/BioGRID) [PMID 35140242]; NFIC (IntAct/BioGRID) [PMID 35140242].
ARID3B interacts with NFIX (IntAct/BioGRID) [PMID 35140242]; NR3C1 (BioGRID) [PMID 28611094, 31182584]; NUP50 (BioGRID) [PMID 34079125]; NXF1 (BioGRID) [PMID 29395067]; OVOL1 (BioGRID) [PMID 33961781]; PARP1 (BioGRID) [PMID 34079125]; PAX6 (IntAct/BioGRID) [PMID 35140242]; POLR1E (BioGRID) [PMID 34079125]; POLR1G (BioGRID) [PMID 34079125]; POT1 (IntAct/BioGRID) [PMID 21044950]; PPP3CC (BioGRID) [PMID 26186194, 33961781]; PPT1 (BioGRID) [PMID 26217791]; PRR20A (BioGRID) [PMID 33961781]; PRR20B (BioGRID) [PMID 33961781]; PRR20C (BioGRID) [PMID 33961781]; PRR20D (BioGRID) [PMID 33961781]; PRR20E (BioGRID) [PMID 33961781]; PXN (BIND) [PMID 15163412]; RB1 (BioGRID/HPRD) [PMID 10446990]; RBPJ (IntAct/BioGRID) [PMID 25609649, 36129980]; RGS3 (BioGRID) [PMID 33961781]; S100A2 (BioGRID) [PMID 33961781]; S100B (BioGRID) [PMID 33961781]; SALL1 (BioGRID) [PMID 34795231]; SLX4 (BioGRID) [PMID 37071664].
ARID3B interacts with SMC5 (IntAct) [PMID 36373674]; SNRNP40 (BioGRID) [PMID 37689310]; SOX17 (IntAct/BioGRID) [PMID 35140242]; SOX2 (IntAct/BioGRID) [PMID 23667531, 28794006, 35140242]; SOX7 (IntAct) [PMID 35016035]; SOX9 (IntAct/BioGRID) [PMID 35140242]; SP7 (IntAct/BioGRID) [PMID 35140242]; SRF (IntAct) [PMID 35016035]; TEAD1 (IntAct/BioGRID) [PMID 35140242]; TEAD2 (IntAct/BioGRID) [PMID 25609649]; TFCP2 (BioGRID) [PMID 31501420]; TINF2 (IntAct/BioGRID) [PMID 21044950]; TIPARP (BioGRID) [PMID 35439318]; TLK2 (IntAct) [PMID 33323470]; TLX1 (IntAct/BioGRID) [PMID 35140242]; TLX3 (IntAct/BioGRID) [PMID 35140242]; TP53 (BioGRID) [PMID 32807901, 34795231]; VSX1 (IntAct/BioGRID) [PMID 35140242]; XRCC6 (BioGRID) [PMID 30585729]; YAP1 (BioGRID) [PMID 31501420]; YWHAE (BioGRID) [PMID 35271311]; YWHAZ (BioGRID) [PMID 35271311]; ZNF330 (BioGRID) [PMID 34079125]; ZRANB1 (BioGRID) [PMID 35944360].